ZNF649 (zinc finger protein 649)
Homo sapiens, ChEA3 tissue library, muscle

Content: genes co-expressed with the factor in samples of this tissue

Co-expressed genes (300):
ZNF614, CNOT2, LCORL, MTERF1, ZNF254, PGGT1B, ZNF529, ZNF43, ZNF611, ZNF660, ZNF525, RSF1, ERCC6L2, MRPL42, TMEM161B, ZC3H14, ZNF195, ZNF776, PPHLN1, CTDSPL2, ZNF121, ARID2, ZNF569, CEP295, SCAF11,
USP37, KRABD5, WDR89, PIK3C3, ZNF701, ZFP82, ZFP30, ZNF644, ZNF134, ZNF426, ZBTB35, ZNF613, DDX52, ZNF626, ZNF292, ZNF585A, PTBP2, LINS1, PAPOLG, FER, ZNF81, ATF2, ZNF813, ZNF850, CEP97,
TYW5, CCDC171, ZFP14, ZNF780A, ZSCAN12, ZNF124, MPHOSPH9, TUNAR, ZNF571, CCNT2, REST, BDP1, TET2, NPAT, CFL1P1, SMAD2, ZNF606, CENPC, ALMS1, ZNF639, ZNF480, MTHFD2L, EPB41L4A, PIAS1, ZNF44,
EPC1, MGA, PLEKHA3, ANKRD36B, ARHGAP5, WRN, EIF4E, SHPRH, BAZ2B, POU2F1, ZNF433, RANBP17, SSBP2, POFUT3, GAN, ZBTB37, TRIM33, ATAD2B, SPOPL, SMIM8, ZNF225, CPLANE1, ZNF14, ZNF431, ZNF441,
ZNF790, ZNF200, SENP1, ZNF484, ALG10B, ZNF544, ZNF708, QTRT2, LLPH, BMPR1A, RSBN1L, CCDC66, ZNF69, ZNF765, GDAP2, ZNF154, ZNF605, KIF27, FRG1HP, ZNF227, SCLT1, MCM9, QSER1, PRDM5, IFT81,
UBE3D, WNK3, CCNT1, EDRF1, LCOR, KIAA1958, RP11-1023L17.1, FERRY3, RBM12B, CREB1, RP11-705C15.2, DICER1, DDX18, ASCC1, RBAK, LRIG2, ZNF382, PDS5B, ZNF28, SPATA7, ZNF615, ALG11, ZNF93, ZNF773, ZNF8,
PLEKHA5, NIPBL, ZFYVE16, PHACTR3, STXBP4, CLHC1, ZNF766, ZNF226, FAM135A, ZNF197, MAGI2, PPP2R2B, TRDMT1, FANCM, ZNF624, HDIP1, ZMYM2, CEP162, HAUS2, INIP, CCDC90B, AKAP5, ZNF549, DZIP3, KIAA1143,
PHF3, ZNF573, ZNF844, TIGD1, TPM3P9, ZNF791, SLC35F4, YIPF6, RP11-9J18.1, ZNF35, SRFBP1, MBD5, SPECC1, TAOK1, AFG2A, ZNF486, ZNF345, MCPH1, MTPAP, USP6NL, NAPG, TLK2, KIAA0825, CHML, ZNF675,
NSD3, ZNF493, ZNF562, RP11-33B1.1, AGO3, GPALPP1, ZNF548, RP11-453N18.1, PARP8, ZNF320, TRMT5, ZNF627, ZNF714, ZNF510, FBXO25, ZNF543, ZNF260, TEX10, FNTA, TMEM106B, ERCC8, ICE2, ZDHHC21, ANKRD36, PUS7L,
ZNF527, ZNF264, CHRM5, NAA25, WAPL, KIN, FLVCR1, PHF14, ATP6V0A2, ZNF570, SYDE2, THUMPD1, BPTF, FBXL13, USP8, CHD9, ZNF37A, WFDC11, GCC2, CCDC144BP, RP11-226E21.4, PHIP, ZNF669, AK9, ZNF141,
GNL2, CHMP1B2P, ZNF148, ZNF583, ZDBF2, ZNF677, EFCAB11, MED17, GPATCH2L, FBXO38, ZNF470, AC000367.1, ZNF140, ANKLE1, KIAA1586, TRNT1, THAP6, ATF7IP, RP11-646I6.3, ERCC4, NUDT16L2P, ZNF678, TBCK, ZNG1A, EYA3,
ZNF326, ZNF280D, GOLGA2P11, FMO5, RBM41, TPK1, DDHD1, AQR, BCLAF1, DNAL1, NSUN6, LINC00680, THAP5, IFT88, ZMYM4, METTL6, TMEM68, ZNF717, HLA-L, PHF20L1, ZNF667, MATR3, ZNF33B, DLEU1, GPATCH2
